Organism: Candida parapsilosis CDC317
Source: Gene Ontology annotations
Aspect: molecular function
Evidence codes: IEA electronic annotation

Genes annotated directly (2):
- RNR1: contributes to, IEA
- RNR21: contributes to, IEA

GO term: CDP reductase activity
Catalysis of the reaction: dCDP + thioredoxin disulfide + H2O = CDP + thioredoxin.
Identifier: GO:0051063
Parent terms: is a ribonucleoside-diphosphate reductase activity, thioredoxin disulfide as acceptor
